Organism: Homo sapiens
Source: Harmonizome dataset GO Biological Process Annotations 2015
Set type: biological process

Genes (7):
- CITED1 (Cbp/p300 interacting transactivator with ED-rich tail 1)
- MEF2C (myocyte enhancer factor 2C)
- PRKACA (protein kinase cAMP-activated catalytic subunit alpha)
- PTH (parathyroid hormone)
- SLC34A1 (solute carrier family 34 member 1)
- SOST (sclerostin)
- WNT10B (Wnt family member 10B)

Gene set: response to parathyroid hormone
Any process that results in a change in state or activity of a cell or an organism (in terms of movement, secretion, enzyme production, gene expression, etc.) as a result of a parathyroid hormone stimulus. (Gene Ontology, GO_0071107)
Link: http://amigo.geneontology.org/amigo/term/GO:0071107
